# spindle localization (GO:0051653)

Organism: Rattus norvegicus
Source: miEAA, GO Annotations indirect mature

microRNAs (2):
rno-miR-133a-5p, rno-miR-141-3p
